Set: Hereditary Paraganglioma
Species: Homo sapiens
Database: Harmonizome dataset DisGeNET Gene-Disease Associations
Link: https://www.disgenet.org/browser/0/1/0/C1333993
Set type: disease
Association: gene-disease associations curated from genetic association studies
Measurement: genetic association by data aggregation from genome-wide association and other genetic association studies

Genes (15):
- ESR1 (estrogen receptor 1)
- SDHB (succinate dehydrogenase complex iron sulfur subunit B)
- SDS (serine dehydratase)
- SORD (sorbitol dehydrogenase)
- HIF1A (hypoxia inducible factor 1 subunit alpha)
- SDHD (succinate dehydrogenase complex subunit D)
- SDHC (succinate dehydrogenase complex subunit C)
- VHL (von Hippel-Lindau tumor suppressor)
- RET (ret proto-oncogene)
- SARDH (sarcosine dehydrogenase)
- SDHAF2 (succinate dehydrogenase complex assembly factor 2)
- SDHA (succinate dehydrogenase complex flavoprotein subunit A)
- LONP1 (lon peptidase 1, mitochondrial)
- KIT (KIT proto-oncogene, receptor tyrosine kinase)
- PPP2R1B (protein phosphatase 2 scaffold subunit Abeta)
